HOXA6 (homeobox A6)
Homo sapiens, ChEA3 tissue library, adipose

Content: genes co-expressed with the factor in samples of this tissue

Co-expressed genes (299):
CSPG4P11, CSPG4P10, BMS1P2, PDPK2P, ADAM20P1, DUXAP9, AC006116.20, AMZ1, OR2A1, BMS1P22, IGSF5, KCNJ13, GUSBP2, ALG1L2, RP11-458D21.5, RP11-100G15.12, RP11-23J9.7, ZC3H10, PDXDC2P, CSNK1G1, BMS1P4, RP11-506B6.7, ADAM21, RSU1P3, RP11-119D9.4,
CC2D2B, RP11-236F9.2, TAS2R12P, PARGP1, EEF1DP7, RP11-574E24.3, RP3-454G6.2, UHRF2P1, RP3-449O17.1, AC092835.2, CCDC196, TAOK1, HMGN2P35, RPL23AP64, GJA9, LINC00674, ZFP41, SERPINA15P, UBE2Q2P6, RP11-686G8.1, KRT18P7, ENPP7P1, SYT16, CPSF1P1, RPL23AP18,
KRT18P60, STPG4, OR51K1P, CTD-2666L21.1, RP11-848P1.9, FUT4, GHRL, CCDC150P1, RAB40AL, RPS10P28, TUNAR, PKD2L2, SMURF2P1, CTC-250P20.2, RPS10P14, RPL13P6, RP11-231C14.6, SRGAP2, AF011889.5, RP11-697N18.3, TIRAP, PRSS51, CD99P1, ZNF718, RP11-433C9.3,
H3P4, RP11-307N16.6, SPDYE1, TRIM17, OR52H2P, KRT18P31, AC092798.2, LYPD8, GNRHR, ENPP7P4, RP11-613H2.1, KIF27, AC130709.1, BMS1P17, RP11-330M2.4, GPR79P, PRR13P2, RP11-403I13.4, CTD-2207L17.1, CEP164P1, PTCHD3P1, SCN1A, RP11-885B4.2, RP11-381O7.3, RRN3P2,
RP11-6B6.3, RP3-391O22.3, GLUD1P2, BEND3P3, RP11-98J23.2, RSU1P2, SPTLC1P1, CYP4A27P, RP4-614O4.11, HNRNPA1P7, CTD-2547E10.6, DUXAP8, CYP4A26P, STRIP1, RP11-401E9.3, RP11-55J15.2, RP11-508N22.9, RP11-43F13.1, ANKRD18CP, ZP3RP, PFN1P3, LA16C-60H5.7, RNY4P13, YTHDF3, RP11-211G3.2,
AC093642.5, KRT18P12, ZNF839P1, SDHAP1, ESRRAP2, NBPF1, RP11-343C2.7, ANKRD20A5P, PFN1P4, SUGT1P3, SPINK7, DEFB109B, RP11-454P7.3, CSPG4P5, XX-FW81066F1.2, RP11-123K3.4, KRT8P39, RP11-295P9.13, AGAP13P, RP3-465N24.5, UBE2L2, OR6F1, RP11-404P21.9, AC007389.1, SLC71A3P,
ANOS2P, RP11-84A14.6, RP11-403I13.9, AC000095.12, RP11-346M5.1, RPL23AP11, AC009120.3, MRPL35P3, KHDRBS2, CDH9, RFPL1, AF001550.9, RP11-741G21.1, RP11-15B24.3, TRGV1, CEACAM20, PTP4A1P6, CTC-295J13.3, DDN, HMGN2P38, PPP1R2P1, AC004381.8, AC093724.2, C3orf85, HCG22,
FAM25A, FER1L5, RP11-96L14.7, UGT2B17, DPPA2P4, RP11-496I2.5, SERTAD4BP, RP11-145E5.5, ALPI, RP13-210D15.4, FSTL5, CLVS2, RPL23AP53, INHCAP, CPLX3, CTD-2313N18.7, RP11-206L10.8, RP11-474N8.9, RPSAP41, CTD-2285G11.1, RPS21P4, PDE4DIPP4, CLCA4, SRP54-AS1, COX7BP2,
RP11-157L3.6, GLUD1P6, PFN1P6, RPL23AP34, KCNK4, GRM5, RP11-23J9.6, AP005242.1, DEFB109A, RP11-672F9.1, CA7, DASS-23B5.1, CASP8AP2, LGALS9DP, FAM91A3P, AC129778.2, RP11-343C2.9, CALML3, AC005779.2, AC016582.2, RP1-37E16.12, KRTAP5-2, SIGLEC22P, HSFY2, SLC39A12,
RP11-1223D19.1, FAM25BP, APOA4, LCT, RP13-210D15.9, UPK1A, SERTM2, RP11-382B18.5, RP11-727A23.1, RP11-586K12.13, ST3GAL1P1, RNASE7, RP11-303G3.6, RP11-1223D19.2, ZNF705A, NDP, CATSPERZ, EEF1DP2, RP11-815J4.6, BMS1P7, RP5-937E21.8, ENPP7P3, BP-2171C21.2, NBPF5P, WASHC2EP,
TMEM238L, KCNJ4, AC007272.3, SPECC1L-ADORA2A, IQCC, SI, RP11-505K9.4, ANTXRLP1, PARP4P3, RP3-511B24.5, FAM3D, RP11-402G3.5, PFN1P8, ARSLP1, RP11-193F5.4, ZCCHC12, RP11-184J23.2, GRIFIN, HMGN2P27, RP11-402G3.3, IFITM4P, KIF28P, AC025263.3, ZNRF2P2, RP11-848G14.2,
RP11-74C1.2, PCBP2, MICE, PDPK1, KCNJ10, GLYCAM1, VPS11, RPL13AP6, AC007228.8, RP11-77K12.5, OR2A4, RP11-407P15.1, RP11-605P22.1, DEFB131A, CDX1, CTNNA2, ANKRD20A1, ANKRD62P1, RP11-157F24.1, GLUD1P3, OR51B5, GIMD1, AC055876.1, MGAM2
